Organism: Mus musculus
Source: Mouse Genome Informatics, Mammalian Phenotype annotations of single-gene genotypes

Genes whose perturbation gives this phenotype (28):
- Asxl2 (ASXL transcriptional regulator 2): Asxl2<Gt(AQ0356)Wtsi>/Asxl2<Gt(AQ0356)Wtsi> PMID:19270745
- Axin1 (axin 1): Axin1<Fu-ki>/Axin1<+>
- Bmp7 (bone morphogenetic protein 7): Bmp7<Tg(BCL2)114Cro>/Bmp7<Tg(BCL2)114Cro> PMID:9013703
- Chuk (conserved helix-loop-helix ubiquitous kinase): Chuk<tm1Mka>/Chuk<tm1Mka> PMID:10195896
- Dact1 (dishevelled-binding antagonist of beta-catenin 1): Dact1<tm1Yegc>/Dact1<tm1Yegc> PMID:20145239
- Dmrt2 (doublesex and mab-3 related transcription factor 2): Dmrt2<tm1Rjo>/Dmrt2<tm1Rjo> PMID:16387292
- Gdf11 (growth differentiation factor 11): Gdf11<tm1Sjl>/Gdf11<tm1Sjl> PMID:10391213
- Hes7 (hes family bHLH transcription factor 7): Hes7<tm1Kag>/Hes7<tm1Kag> PMID:19956724; Hes7<tm1Kag>/Hes7<tm2.1Dihz> PMID:22326607; Hes7<tm3.1Dihz>/Hes7<tm3.1Dihz> PMID:22326607
- Hoxd10 (homeobox D10): Hoxd10<tm1Mrc>/Hoxd10<tm1Mrc> PMID:9409668
- Hoxd11 (homeobox D11): Hoxd11<tm2.1Ddu>/Hoxd11<tm2.1Ddu> PMID:9250683; Hoxd11<tm1Ipc>/Hoxd11<tm1Ipc> PMID:7816839
- Hoxd9 (homeobox D9): Hoxd9<tm1Ipc>/Hoxd9<tm1Ipc> PMID:8625797
- kkt (kyphoscoliosis kinked tail): kkt/kkt PMID:10656775
- Lfng (LFNG O-fucosylpeptide 3-beta-N-acetylglucosaminyltransferase): Lfng<tm1Rjo>/Lfng<tm1Rjo> PMID:18234727
- Lrp6 (low density lipoprotein receptor-related protein 6): Lrp6<Cd>/Lrp6<+>; Lrp6<Cd>/Lrp6<Cd>
- Mesp2 (mesoderm posterior 2): Mesp2<tm11Ysa>/Mesp2<tm11Ysa> PMID:16996494
- Npr3 (natriuretic peptide receptor 3): Npr3<lgj>/Npr3<lgj> PMID:10468599; Npr3<lgj-2J>/Npr3<lgj-2J> PMID:10468599; Npr3<stri>/Npr3<stri> PMID:10468599
- Pst: Pst/Pst<+>
- R3hdm1 (R3H domain containing 1): R3hdm1<tm1b(EUCOMM)Wtsi>/R3hdm1<tm1b(EUCOMM)Wtsi>
- Rbm22 (RNA binding motif protein 22): Rbm22<em1(IMPC)Mbp>/Rbm22<+>
- Ror2 (receptor tyrosine kinase-like orphan receptor 2): Ror2<tm1Ymi>/Ror2<tm1Ymi> PMID:14745966
- Rpl38 (ribosomal protein L38): Rpl38<Ts>/Rpl38<+>
- sb (stub): sb/sb
- Slc6a5 (solute carrier family 6 (neurotransmitter transporter, glycine), member 5): Slc6a5<tm1.1(KOMP)Vlcg>/Slc6a5<+>
- smc (spondylo-metaphyseal chondrodysplasia): smc/smc
- sy (shaker-with-syndactylism deletion region): sy/sy
- T (brachyury, T-box transcription factor T): T<Wis>/T<+> PMID:8293872
- Tacc3 (transforming, acidic coiled-coil containing protein 3): Tacc3<tm1Tno>/Tacc3<tm1Tno> PMID:17359303
- Tfap4 (transcription factor AP4): Tfap4<tm1.1(KOMP)Vlcg>/Tfap4<tm1.1(KOMP)Vlcg>

Further genes annotated to more specific terms (53):
- Acvr2b (activin receptor IIB)
- Arl4d (ADP-ribosylation factor-like 4D)
- Asxl1 (ASXL transcriptional regulator 1)
- Bmal1 (basic helix-loop-helix ARNT like 1)
- Brdt (bromodomain, testis-specific)
- Cpap (centrosome assembly and centriole elongation protein)
- Dscc1 (DNA replication and sister chromatid cohesion 1)
- Dusp4 (dual specificity phosphatase 4)
- Efna1 (ephrin A1)
- Ezh2 (enhancer of zeste 2 polycomb repressive complex 2 subunit)
- Fgfr1 (fibroblast growth factor receptor 1)
- Gli3 (GLI-Kruppel family member GLI3)
- Gsk3a (glycogen synthase kinase 3 alpha)
- Gt(ROSA)26Sor (gene trap ROSA 26, Philippe Soriano)
- Hoxa10 (homeobox A10)
- Hoxa11 (homeobox A11)
- Hoxc (homeobox C cluster)
- Hoxc8 (homeobox C8)
- Hoxd13 (homeobox D13)
- Kat14 (lysine acetyltransferase 14)
- Kmt2a (lysine (K)-specific methyltransferase 2A)
- Kmt5b (lysine methyltransferase 5B)
- Mecom (MDS1 and EVI1 complex locus)
- Mir196a-2 (microRNA 196a-2)
- Mir196b (microRNA 196b)
- Mta1 (metastasis associated 1)
- Nacc1 (nucleus accumbens associated 1, BEN and BTB (POZ) domain containing)
- Ndrg2 (N-myc downstream regulated gene 2)
- Nrarp (Notch-regulated ankyrin repeat protein)
- Pcgf2 (polycomb group ring finger 2)
- Pcsk5 (proprotein convertase subtilisin/kexin type 5)
- Pex3 (peroxisomal biogenesis factor 3)
- Polr1e (polymerase (RNA) I polypeptide E)
- Prmt2 (protein arginine N-methyltransferase 2)
- Prmt3 (protein arginine N-methyltransferase 3)
- Psen1 (presenilin 1)
- Rgsc677
- Rgsc756
- Rgsc825
- Rgsc848
- Rgsc906
- Sgo1 (shugoshin 1)
- sno (snubnose)
- Sp8 (trans-acting transcription factor 8)
- Spns2 (SPNS lysolipid transporter 2, sphingosine-1-phosphate)
- St18 (suppression of tumorigenicity 18)
- Stx8 (syntaxin 8)
- Sulf2 (sulfatase 2)
- Trmt10a (tRNA methyltransferase 10A)
- us (urogenital syndrome)
- Usp42 (ubiquitin specific peptidase 42)
- Wnt3a (WNT family member 3A)
- Zbtb16 (zinc finger and BTB domain containing 16)

Phenotype: abnormal sacral vertebrae morphology
any structural anomaly of any or all of the bony segments of the spine located posterior to the lumbar vertebrae and anterior to the caudal vertebrae
Identifier: MP:0003050
Parent terms: is a abnormal vertebrae morphology
Child terms with annotated genes: sacral vertebral transformation (22); sacral vertebral fusion (14); decreased sacral vertebrae number (4); small sacral vertebrae (5); increased sacral vertebrae number (22)
